Slc35f6
Mus musculus, miEAA, NPInter mature

microRNAs (10):
- mmu-miR-1224-5p
- mmu-miR-128-3p
- mmu-miR-138-5p
- mmu-miR-146a-5p
- mmu-miR-146b-5p
- mmu-miR-193a-3p
- mmu-miR-194-5p
- mmu-miR-377-3p
- mmu-miR-490-3p
- mmu-miR-5129-3p
